GO term: positive regulation of protein ubiquitination
Species: Aspergillus nidulans FGSC A4
Database: Gene Ontology annotations
Description: Any process that activates or increases the frequency, rate or extent of the addition of ubiquitin groups to a protein.
Identifier: GO:0031398
Synonyms: up regulation of protein ubiquitination; up-regulation of protein ubiquitination; upregulation of protein ubiquitination
Parent terms: is a regulation of protein ubiquitination; is a positive regulation of protein modification by small protein conjugation or removal
Regulates: positively regulates protein ubiquitination
Aspect: biological process
Evidence codes: IBA biological aspect of ancestor

Genes annotated directly (1):
- ANIA_05668 (metal homeostatis BSD2 family protein): involved in, IBA
